Gene set: PMC8477535-12943 2021 1419 MOESM14 ESM.xlsx-Mal Clone Follow Up Vs patch-Unnamed 0
Species: Homo sapiens
Database: Enrichr library Rummagene signatures
Study: PMC8477535
Set type: gene sets mined from supplementary tables of open-access papers
Resource: https://rummagene.com/

Labelled up (871):
TNIK, DDTL, FTH1, TMPO, PDIA3, CYLD, TPX2, EIF5, AKIP1, ITGB2, IFITM1, IST1, BNIP3L, PGAM1, PTGES3, NBAS, PPP1R15A, FABP5P3, CD247, CDKN1B, MRPL27, RILPL2, FBLN5, PSMA3, BAX,
PTGER4, SEC11A, CCNA2, SRGN, TBCB, SRRT, PASK, IGFL4, RNASEH2C, ACOT7, TXNIP, KIR2DL1, H1-10, VCP, MRPS18C, RTKN2, KRT5, NDUFB6, BUD23, MORC3, TERF2IP, NDUFAF3, GPR174, DYNLL1, SEPTIN6,
RRM2, PTPRC, KAT6B, ATP5MJ, REEP5, ATP5PF, HPGDS, ANP32B, CNOT7, ARL6IP6, PTHLH, SELL, SNX29, SERPINB4, MAD2L1, VDAC2, VIM, SH2D2A, COA3, SDF4, SYTL3, IER3IP1, UBE2C, PSMA7, COX7A2P2,
LIMS2, DDX17, MYL12B, CARHSP1, KIR2DS5, PCBP2, HSP90B2P, DPY30, TMEM106C, KRTCAP2, AURKAIP1, RCSD1, TOMM5, TSC22D3, SARAF, GNG13, SEC61G, CD69, CDC42SE2, SNX20, RNH1, FAM177A1, SCML4, NDUFA6, FKBP11,
ATP6V0B, UBE2A, NDUFB4, UBE2I, EIF3F, MSN, CCR7, KCNMA1, EPC1, TEX30, KIR2DS1, BTG2, DDX3X, DPM2, CLIC1, NDUFC2-KCTD14, CDCA7, KIR2DL2, ANXA5, GYPC, ARPC1B, HBP1, NUSAP1, DYNLRB1, IAH1,
HMGB2, NDUFS6, GPR183, SF3B6, LGALS7B, TSC22D1, ATP5MC1, TOX, SEPHS2, DDB2, MCRIP1, LCP2, PHF5A, ATP6V0C, CDK1, PKMYT1, FUT7, AP1M1, MRPL57, PRDX1, GABARAP, ZNF292, SNU13, HELLS, GIMAP6,
NLRC5, RNASET2, LGALS7, ZMYND8, ST7, MT1X, EDF1, FYB1, ETHE1, LY9, CENPM, TWF2, PSMB9, MAP1LC3B, FNBP4, PCM1, CISD2, EWSR1, FTL, KIR3DS1, SNRPD1, RIPOR2, TMEM167A, RHOA, CCL3L3,
NDUFA8, MT2A, TNFRSF25, ITGB1, SPG7, CCND2, NDUFS7, THYN1, CCL3, GTSE1, COX7A2, PABPC1, POLR3K, SENP6, ACTR3, POP5, YWHAZ, SRPK2, CXCR4, COX5A, NME1, ZC3HAV1, ZDHHC12, ADI1, RRM1,
YEATS4, FKBP1C, SLA, RBX1, DNMT1, NR4A2, NIBAN1, BTG1, CDHR3, POLR2K, MCM7, MTLN, UBE2N, PI16, NUF2, LAT, GINS2, GTF2A2, FKBP5, CDCA8, GIT2, BRD2, LMF2, HP1BP3, UQCRHL,
PTMA, RASSF5, LITAF, PIGC, CLPP, YWHAE, PCLAF, TOP2A, CENPF, MPC2, SELENOK, GIMAP5, CD8A, PSMB10, COX8A, IRF1, TXN, ASPM, SERP1, RASA4, PHF3, TNFRSF18, TIMM13, MYL6, TMEM14A,
LGALS1, MRPL41, SNRPB, SNRPG, LAMTOR2, EIF3L, PSMB6, DHPS, SUMO2, UQCRFS1P1, TAGAP, TUBA1B, ACTB, PA2G4, SLFN5, SPCS2, NINJ1, NDUFC2, ARF5, TMEM256, GCHFR, NFATC3, CSDE1, ORMDL2, ATP5F1EP2,
EIF3H, CD99, CXCL13, KIR3DL1, CDK6, PARK7, ATP5ME, EIF4G2, LTA, MFNG, H1-0, JPT1, CCDC167, IFITM2, CDKN3, PPP1CC, COX7C, TESPA1, LEF1, COPS9, SLC2A3, METTL26, FNTA, SPN, SIRPG,
UQCRFS1, PTRHD1, CCM2, CKS2, MRPL11, SF3B1, S100A6, LSM7, ACYP1, TNFAIP3, KIR3DL3, PRKCB, CDC20, UQCR10, NASP, SSB, LIMS1, UBE2T, NDUFA12, VBP1, MICOS10, CENPX, PGLS, GPX4, PTTG3P,
CCL3L1, PLP2, JUNB, TIMM8B, YPEL5, TMSB4X, TSTD1, PRKACB, TPI1, MCM3, NDUFV2, LBH, GDI2, CCL18, CD44, MRPL17, MAP1LC3B2, ATXN7L1, WDR83OS, MYDGF, AAK1, CYBA, NUDT4, ANKRD28, MGST3,
TBCA, LY6D, PCNA, SERPINB3, MIF, GLUL, SEPTIN9, NDUFS8, CTBS, KIR2DL4, PHPT1, TRIR, KPNA2, NDUFB11, ICOS, PPIB, CCNB2, IKZF2, TALDO1, CAMK4, POLR2L, CTSC, CHRNA6, HSPE1, TAX1BP1,
VSIR, PSMB4, TAP1, EVL, SPCS1, KIR2DL5B, GCC2, S100A10, CIRBP, NDUFB1, KIR2DL3, SNRPD2, CDCA5, CITED2, NOP10, NDUFB7, KRT16, MRPS12, UBL5, DUSP1, EVI2B, TUBA1A, SERINC1, SNRPD3, LIMD2,
SUSD4, GTF2H5, BANF1, ARHGDIA, NAA38, CD74, LDHB, NDUFB2, KGD4, NEDD8, CPSF6, GSTK1, TMC6, IL16, ANXA1, CD37, RSL1D1, PSMD9, CDO1, BIRC5, TSHZ2, CRYBG1, CYRIB, CYB5A, SSNA1,
CD5, CIAO2B, S100A7A, CHD1, CCNB1, SRSF2, TSPAN14, ATP5F1E, PEX2, CFL1, COX14, SMC4, TMEM219, KRT17, SNRPE, ZWINT, PSMA1, SAMSN1, S100A4, RRP7A, HSBP1, MYL12A, DDX6, JTB, SRSF5,
PFDN6, MEA1, PSMA4, ZG16B, GTF3C6, RASAL3, CCDC124, CENPK, MRPS21, BUD31, RASA4B, KRT7, NDE1, UQCRC2, GLIPR2, NDUFB3, HNRNPK, LY6E, SLC25A3, UBAC2, ARMC2, MX1, CNN2, SLAMF6, PDCD5,
SRP14, SLAMF1, UBE2NL, SEC61B, MAF1, S100A9, ID3, SH3BGRL3, TMEM106B, FABP5, S100A8, RAB2A, C1GALT1, POLR1H, SNX29P2, FYN, KLF6, COPE, AHNAK, S100A2, DOK2, AP2S1, ABRACL, B2M, ANKRD11,
TOB1, SYNE2, ARL4A, TMED4, PTTG2, MRPS6, SQSTM1, NSD3, GNG5, CCT8, ANXA2, MAGOH, NDUFC1, PNKD, HSPD1, RAN, GIMAP7, CHN1, LSM6, PFDN4, CD79B, ZFP36, UBE3A, EIF4H, ATP5IF1,
SNRPGP15, KIR2DL5A, ANXA2P2, BIN2, YME1L1, ACTN4, DUT, COX7B, RPA2, P2RY10, PELI1, SLC25A36, LAIR2, SKAP1, JUN, POLR2F, VPS29, NDUFA1, NDUFA13, FKBP2, SPTSSA, CD63, TMA7, MARF1, EIF3E,
ATOX1, MRPL52, SYNGR2, COX6A1, FAU, GTF3A, APP, RTRAF, NDUFA2, CST7, TPR, NHP2, CD96, HMGN3, SFN, CD53, TMEM243, ARL2, MX2, CORO1B, LAMTOR5, INSIG1, UQCRQ, OST4, IER2,
SAT1, SFXN1, ILK, SUMO1, ZFP36L1, SKA2, CENPW, TRMT112, EIF4E, SELENOT, STMN1, UBC, CTSB, KRT6A, MRPL34, SLC2A14, LMO4, ARL6IP4, IL6R, CD48, TK1, SEPTIN1, SRSF3, UBE2D2, S100A7P3,
TYMP, UQCRH, ANAPC11, ITGAL, ACTG1, SPNS1, IGFL3, RHOH, RAB11A, PHB1, DTYMK, IFITM3, RRP7BP, CDK4, NDFIP2, RDH10, PPDPF, UQCC2, HSPB1, CDK2AP2, BACH1, NME2, TC2N, TMEM123, GNG4,
CSNK2B, DNAJC15, SIVA1, ZNF365, EEF1A1P5, SERF2, TRAT1, KLHL42, PSMD8, KIR2DS4, KRT14, RPA3, GADD45B, DDIT4, UBA2, RBBP6, CSTB, ROMO1, H2AC25, RBMS1, LMNB1, FKBP1A, CD52, SLC38A2, TMA7B,
HCFC1R1, HMGB1, CKS1B, TNIP3, COX6B1, HIF1A, BATF, NME1-NME2, PNISR, GUK1, MAL, TUBB4B, MTCH2, MTDH, STARD3NL, SRA1, CDCA3, GOLGA7, MBNL2, SNRPF, LAIR1, DCTN2, MRPL51, EIF6, SNRPB2,
TMEM258, ZFP36L2, MICOS13, KRTDAP, KIR3DP1, NAP1L4, POMP, SERPINB9, NT5C3A, FOXP1, ZNF800, ISG15, H2AZ1, S100A11, LTB, MYCBP, TUBB, SSR3, SLIRP, BBLN, NUDT5, GATA3, SIRPB1, PYURF, GIMAP4,
SELENOH, EPB41, NDUFA7, CHCHD5, S100A7, RANBP1, NELL2, OSTF1, ATF5, FEN1, CD9, PABPC3, COX5B, HSD17B10, SOX4, PSMB2, GALNT2, KIR2DS2, PNRC1, CKLF, EIF5A, PUDP, PYHIN1, RB1CC1, CRIP1,
DHFR, DSTN, BAIAP3, DYNLT1, DNAJB1, AKAP9, CDKN1A, DECR1, TRAM1, NME2P1, CCT4, PIM2, RPA1, ATP5MC3, ATM, IQGAP1, KMT2E, GAPDH, POLR2I, LRRN3, PRDX3, HPRT1, RNF19A, EMC6, MND1,
IGFL2, SNRNP25, SASH3, DHFR2, CHST12, PTTG1, PSMB3, SCG2, CIAO2A, PDCD1, H1-4, BLOC1S1, WAS, SF3A1, CDC42, MIEN1, EEF1A1, DNAJA1, CD79A, IDH2, MRPL36, GZMM, KRT6C, SUB1, GLG1,
CD82, HSP90B1, CENPU, KRT6B, FUS, CFLAR, MCM5, GNG5B, DBI, TXNDC17, PGAM4, TOMM22, YIF1A, MRPS34, DNAJC9, TRNAU1AP, LGALS3, FCMR, THRAP3, PCMT1, EEF1G, DDT, PPA1, PRKCH, RNASEH2A,
REL, OAZ1, LMNA, TXNL1, CALM3, PFN1, MRPS16, UQCR11, ATP5MG, COX17, KIR3DL2, ATP5MK, TUBA4A, CD3E, RNF149, MZT1, KIR2DP1, CD70, ANAPC16, LRRFIP1, RAD23A, PRG4, MRPL20, EPHX2, LDHA,
KIR2DS3, UTRN, ALOX5AP, GSTP1, ZNRD2, DDX5, PSMB8, MPG, BOLA3, PAK2, NDUFA11, ASF1B, PFDN2, UBE2B, SEC11C, CD3G, NDUFS5, REXO2, ZFR, MRPL55, ARID5B, ISG20, ERH, MTHFD2, SNRNP40,
RABAC1, PLEK, EIF5AL1, EIF4B, TUBG1, PCMTD1, MNDA, TSPO, CHD2, MRPS15, RBL2, ITPR1, CDCA4, TCF7, ATP5MGL, TMSB10, VDAC1, CD84, HMGN2, MAGOHB, TRIB2
